microRNA set: mir-122
Organism: Homo sapiens
Source: miEAA, miRBase Family precursor

microRNAs (2):
- hsa-mir-122b
- hsa-mir-122
